Disease: Ataxia-pancytopenia syndrome
Species: Homo sapiens
Database: Orphanet rare diseases and associated genes
Description: A rare genetic disease characterized by cerebellar ataxia, cytopenias and predisposition to bone marrow failure and myeloid leukaemia. Neurologic features variably include slowly progressive cerebellar ataxia or balance impairment with cerebellar atrophy and periventricular white matter T2 hyperintensities in brain MRI, horizontal and vertical nystagmus, dysmetria, dysarthria, pyramidal tract signs and reduced nerve conduction velocity. Hematological abnormalities are variable and may be intermittent and include cytopenias of all cell lineages, immunodeficiency, myelodysplasia and acute myeloid leukemia.
Identifier: ORPHA:2585
Parent terms: is a Rare genetic medullar disease; is a Inherited bone marrow failure disorder with immune defect; is a Medullar disease

Associated genes (1):
- SAMD9L (sterile alpha motif domain containing 9 like): disease-causing germline mutation(s), PMID:27259050
